Dasyurus viverrinus: curated Gene Ontology annotations
Source: UniProt-GOA
Evidence codes: ISS sequence or structural similarity

mitochondrial inner membrane (cellular component, GO:0005743)
- MT-CYB (Cytochrome b): located in, ISS
